PMC6293073-LSA-2018-00153 TableS3.xlsx-B KD Tr 2 Genes-155 Genes Upregulated Upon Knockdown Of Tr 2 AR
Homo sapiens, Enrichr library Rummagene transcription factors

Study: PMC6293073
Set type: gene sets mined from supplementary tables of open-access papers
Resource: https://rummagene.com/

Genes (228):
AACS, ABHD5, ACP3, ACTA2, ADAM28, ADAM9, ADAMDEC1, ALCAM, AMPD3, ANXA6, ARHGAP26, ATG4A, ATP2B4, B3GALT2, BCL2A1, BEX1, BEX2, BIRC3, BTG2, CA8, CABP5, CAMK2D, CAPN2, CARNMT1, CATSPERB,
CCL2, CD151, CD274, CD34, CHRM3, CHURC1-FNTB, CLCN4, CLEC12A, CLEC5A, CMAS, CMPK2, COX5A, CPA3, CPQ, CSF1R, CSF3R, CTSG, CTSO, CTSS, CTSW, CXCL11, CYB5A, CYBB, CYTL1, CYYR1,
DCBLD2, DOK6, DUSP16, DYNLT3, EDA2R, EFCAB3, EGFL6, ELANE, EMILIN2, ENTHD1, EPS15, ETS1, FAM162A, FAM171A1, FAS, FBXL4, FGL2, FHL1, FNDC3B, FNTB, FZD6, GBP5, GDAP1, GFPT1, GGTA1,
GJA5, GLIPR1, GP5, GRB2, GRIK4, GYPC, HCK, HLA-DRA, HSDL2, IFI30, IGSF6, IL6R, IL7, INSIG2, IPCEF1, ITGAV, ITGB1BP2, JUP, KCNT2, KDR, KPNA1, LACC1, LAIR1, LAIR2, LIN7A,
LRIG1, LRRC40, LRRK1, LY86, LYVE1, LYZ, MAN1A1, MAPK6, MBOAT2, ME1, MED12L, MERTK, MFAP4, MFN1, MLLT3, MMP2, MNDA, MPEG1, MS4A2, MS4A3, MS4A6A, MS4A6E, NAIP, NAP1L3, NCF2,
NEFH, NFE2L3, NKAIN2, NKG7, NR5A2, NXPE3, OPN3, OTULINL, P2RY2, PDE3B, PDE8B, PDGFD, PIK3CB, PLA2G7, PLAC8, PLCL2, PLD4, PLEC, PLXNC1, PRAM1, PRKG1, PRR5L, PRSS57, PRTN3, PVALB,
PYHIN1, RAB31, RAB38, RAB39A, RBPMS2, RHOBTB1, RMND5A, RNASE2, RNASE3, RNASEL, RPS6KA5, SAMD9L, SAMHD1, SBF2, SCG3, SERPINB10, SESN3, SLAMF6, SLC17A7, SLC1A1, SLC7A1, SORL1, SPP1, SPX, ST6GAL2,
STXBP5L, STYK1, SV2A, SYP, TAP1, TAS2R60, TASL, TCF4, TECTA, TFEC, TGFBI, THUMPD1, TIFAB, TIMM8A, TIMP2, TJP1, TLE4, TLR2, TLR4, TM4SF1, TMEFF2, TMEM45A, TMEM65, TMEM71, TNFRSF1B,
TNFRSF9, TOM1L1, TTC27, TXK, UBE2Q2, UBE2W, UCP2, UNC13A, VBP1, VCAN, VPS25, VSIG4, VWA5A, XYLT1, YBX3, ZFYVE21, ZMAT2, ZNF117, ZNF25, ZNF490, ZNF595, ZNF708, ZNF716, ZNF718, ZNF726,
ZNF728, ZNF732, ZNF90
